Gene list: PMC6102276-41420 2018 91 MOESM3 ESM.xlsx-DOWN Gene-Gene
Species: Homo sapiens
Database: Enrichr library Rummagene signatures
Study: PMC6102276
Set type: gene sets mined from supplementary tables of open-access papers
Resource: https://rummagene.com/

Labelled down (1247):
AAK1, ABCA8, ABHD15, ABI3BP, ABRAXAS1, ACADVL, ACKR3, ACP2, ACTA2, ACTB, ACTG2, ACTN1, ACTN4, ACTR10, ACVRL1, ADAM19, ADAMTS1, ADAMTS5, ADAMTSL5, ADARB1, ADCY6, ADGRA2, ADGRG1, ADGRG6, ADH1A,
ADH1B, ADH1C, ADM2, ADORA2B, AEBP1, AFAP1, AFF3, AGRN, AGT, AGTR1, AHNAK, AHNAK2, AHR, AK1, AKAP12, AKT1, ALCAM, ALDH1A3, ALDH1L2, ALDH3B1, ALPK2, AMFR, ANGPTL2, ANKRD1, ANKRD13A,
ANTXR1, ANTXR2, ANXA1, ANXA11, ANXA2, ANXA2P2, ANXA4, ANXA5, ANXA6, AP1M1, AP2M1, AP2S1, APBB3, APOBEC3B, APOBEC3D, APOBEC3F, APOBEC3G, APOBEC3H, APPBP2, APPL2, ARFGAP3, ARHGAP1, ARHGAP10, ARHGAP18, ARHGAP21,
ARHGAP23, ARHGAP24, ARHGAP30, ARHGDIA, ARHGDIB, ARHGEF17, ARID5B, ARL16, ARL2BP, ARMCX3, ARPC5, ARSJ, ASAP1, ASAP2, ASS1, ASXL1, ATF5, ATF6, ATL1, ATN1, ATOSB, ATOX1, ATP2B4, ATP5MK, ATP6V0E1,
ATP8B2, ATP9A, ATXN1, AXL, B2M, B4GALT4, B4GALT7, BACE1, BACE2, BAG3, BCAP29, BCAR3, BCL3, BDKRB1, BDNF, BEND6, BGN, BIN1, BMI1, BMP1, BMP6, BMPER, BMPR2, BPNT2, BST1,
BTBD6, BTN2A1, BTN2A2, BTN2A3P, BUD31, C1QTNF5, C1S, C5, CA12, CACNB3, CACNB4, CALD1, CALU, CAMK2D, CANT1, CAP2, CAPN2, CAPNS1, CARS1, CASP4, CASP5, CAST, CATSPER2, CAV1, CAV2,
CAVIN1, CBLN3, CBR3, CBX4, CBX6, CCBE1, CCDC80, CCDC85A, CCDC92, CCDC97, CCL2, CCM2, CCN1, CCN2, CCND1, CCND3, CCNE2, CCPG1, CCSER2, CD151, CD248, CD44, CD47, CD59, CD63,
CD68, CD99L2, CDC25B, CDC42, CDC42EP1, CDC42EP5, CDH11, CDH13, CDH2, CDH6, CDK19, CDK6, CDKN1A, CDKN2A, CDKN2B, CEBPB, CEBPD, CEMIP, CERCAM, CFAP74, CFB, CFH, CFLAR, CHIC2, CHPF,
CHST15, CHST3, CHSY3, CHURC1, CIB1, CITED2, CKAP4, CLCF1, CLIC1, CLIP1, CLIP4, CLMP, CLTB, CMKLR2, CMPK1, CNPY4, CNRIP1, CNTNAP1, COBLL1, COL11A1, COL12A1, COL16A1, COL1A1, COL1A2, COL3A1,
COL4A1, COL4A2, COL4A5, COL5A1, COL5A2, COL5A3, COL6A1, COL6A2, COL6A3, COL7A1, COL8A1, COL8A2, COLEC12, COMMD3, COMMD3-BMI1, COMMD9, COPE, COPG1, COPZ2, CORO1C, CPA4, CPE, CPEB2, CPNE1, CPQ,
CRABP2, CREB1, CREB3L2, CREB5, CRELD2, CRIM1, CRIP1, CRIP2, CRK, CROT, CRYAB, CRYZ, CSAD, CSNK1D, CSPG4, CSRP1, CST3, CSTB, CTBS, CTDSP1, CTHRC1, CTIF, CTSA, CTSB, CTSK,
CTSL, CTSV, CUEDC1, CXCL1, CXCL12, CXCL2, CXCL3, CXXC5, CYB5D2, CYB5R1, CYB5R3, CYBRD1, CYP1B1, CYP26B1, CYP4V2, CYTH3, DAB2, DACT1, DACT3, DAP, DAZAP2, DBNL, DCAF6, DCBLD1, DCN,
DCTN3, DCUN1D4, DDAH1, DDIT3, DDR2, DDX51, DEGS1, DEPTOR, DIPK1A, DKK1, DKK3, DLGAP4, DMC1, DNAJB4, DNAJC12, DNASE1L1, DOCK10, DPP7, DPP9, DPYD, DSEL, DSP, DSTN, DSTYK, DUSP1,
DUSP18, DUSP19, DYNC1H1, DYNLT3, DYRK2, DYRK4, EBF1, EBF3, ECM1, ECM2, EDN1, EDNRA, EEF1G, EFEMP1, EFEMP2, EGFR, EGR1, EHBP1L1, EHD1, EHD2, EID2B, EIF2S1, ELF4, ELL2, ELN,
ELOVL1, EMC1, EMILIN1, EMILIN2, EML1, EMP1, EMP3, EMX2, ENC1, ENDOD1, ENG, ENPP2, EPAS1, EPDR1, EPS8, ERCC6, ERGIC1, ESM1, EVA1A, EVC, EXO5, EXT1, EXT2, F2R, F2RL2,
FAM114A1, FAM120A, FAM13B, FAM156A, FAM156B, FAM89A, FAM89B, FAP, FBH1, FBLN1, FBLN2, FBLN5, FBN1, FBN2, FBXO4, FCHO2, FCRLB, FERMT2, FGFRL1, FHIP2A, FHIP2B, FHL1, FHL2, FHOD1, FIBIN,
FICD, FILIP1L, FKBP11, FKBP14, FLI1, FLNA, FLNC, FLRT2, FMC1, FMC1-LUC7L2, FMN2, FN1, FNBP1, FNDC1, FNDC3B, FOXC1, FOXD1, FOXS1, FRMD4A, FRMD6, FRMD8, FRMD8P1, FST, FSTL1, FSTL3,
FTL, FXYD5, FYTTD1, FZD1, GADD45A, GADD45B, GALNT10, GALNT16, GALNT2, GALNT5, GAMT, GAPDH, GAS1, GAS6, GBA1, GBE1, GBP1, GBP2, GBP3, GDF6, GGA1, GHR, GIPC1, GLIPR1, GLIPR2,
GLIS3, GLRB, GLRX2, GLS, GLT8D2, GLTP, GMPPA, GNA11, GNG10, GNG11, GNG12, GNPDA2, GOLGA3, GOLIM4, GOLM2, GOLT1B, GPER1, GPSM1, GPX7, GPX8, GREM1, GRIPAP1, GRK5, GRN, GSDME,
GSN, GSTK1, GSTM3, GSTO1, H2BC13, HACD1, HAPLN1, HCFC2, HECW2, HEG1, HERPUD1, HFE, HHIP, HIF1A, HMCN1, HMOX1, HPCAL1, HSPA5, HSPB1, HSPB6, HTRA1, ID2, ID3, ID4, IDS,
IER3, IFFO1, IFI27, IFI27L1, IFI27L2, IFI35, IFI44, IFIT1, IFIT1B, IFIT2, IFITM2, IFITM3, IFNAR1, IFT20, IGDCC4, IGFBP3, IGFBP4, IGFBP5, IGFBP6, IGFBP7, IKBIP, IL10RB, IL11RA, IL13RA1, IL17D,
IL18R1, IL1B, IL1R1, IL33R, IL6, INHBB, INHBE, INPP1, INPP5A, INPPL1, IRF9, IRX3, IRX5, ISG15, ISG20, ITGA1, ITGA10, ITGA11, ITGA3, ITGA5, ITGA8, ITGAV, ITGB1, ITGB1BP1, ITGBL1,
ITPRIPL2, JAG1, JAK1, JDP2, JOSD1, KANK2, KAT2B, KAZALD1, KCNG1, KCNH6, KCNJ8, KCNK2, KCNMA1, KCTD12, KCTD20, KDELR3, KDSR, KIAA0513, KIFAP3, KITLG, KLF2, KLF4, KLF6, KLF9, KLHL28,
KLHL29, KLHL35, KMT5A, KRT10, KRT14, KRT33A, KRT80, LAMA4, LAMB1, LAMB2, LAMC1, LAMP2, LARP6, LAYN, LCAT, LDHA, LEPROT, LGALS1, LGALS3, LGALS3BP, LGALS8, LGMN, LGR5, LHFPL6, LIMA1,
LIMS2, LIX1L, LMCD1, LMF2, LMNA, LNPK, LONP2, LOX, LOXL1, LOXL3, LOXL4, LPAR1, LPP, LRP10, LRRC17, LRRC32, LRRFIP1, LTBP2, LTBR, LUM, LY96, LYPD1, LZTR1, MAB21L2, MACROH2A1,
MAGED1, MAGT1, MALL, MAMLD1, MAN1B1, MAN2A1, MAN2B2, MAP1A, MAP1B, MAP1LC3A, MAP1LC3B, MAP1LC3B2, MAP3K2, MAP3K20, MAP3K6, MAP4K5, MAP7D1, MARCHF4, MARCHF6, MBNL1, MBNL2, ME1, MED8, MEF2C, MEGF6,
MEIS2, MEOX2, METRNL, MEX3B, MFAP4, MFAP5, MFRP, MFSD1, MGAT1, MGAT2, MGP, MICOS10-NBL1, MIOS, MKX, MLKL, MME, MMP1, MN1, MNDA, MOB3A, MOXD1, MPRIP, MPZL1, MRPL40, MSH3,
MSL3, MSN, MSRB3, MSX1, MT1X, MT2A, MTMR11, MUC1, MVP, MX1, MX2, MXD4, MXRA7, MYADM, MYBL1, MYH9, MYL9, MYO1B, MYO1C, MYOF, NABP1, NAGK, NAP1L5, NAV1, NBL1,
NCALD, NCAPD2, NCEH1, NCOA7, NDEL1, NDFIP2, NDRG1, NDUFA10, NEK6, NEK7, NENF, NEXN, NFE2L1, NFIA, NFIB, NFIC, NFIX, NFKB1, NFKBIA, NGF, NIBAN1, NIBAN2, NID2, NIN, NIPAL3,
NKIRAS2, NLGN1, NMI, NMT2, NNMT, NPR3, NR2F1, NR2F2, NRBP2, NRP1, NRSN2, NT5E, NTF3, NTM, NTN4, NUAK1, NUBPL, NUCB2, NUCKS1, NUPR1, OAF, OCIAD1, OLFML2A, OLFML2B, OMD,
OPTN, OSBPL5, OSBPL8, OSR1, OSR2, OSTF1, OXTR, P3H1, P3H4, P4HA2, P4HB, PABIR1, PAK2, PALLD, PALM, PAM, PAMR1, PAPPA, PAPSS2, PARP3, PARVA, PCBD1, PCDH18, PCK2, PCOLCE,
PCOLCE2, PCYOX1, PDCD4, PDCD7, PDE1C, PDGFC, PDGFRA, PDGFRB, PDGFRL, PDIA5, PDZRN3, PEA15, PEAR1, PENK, PFDN5, PFKP, PHACTR2, PHLDA3, PHLDB2, PI16, PICALM, PIEZO1, PIGH, PIK3CA, PIK3IP1,
PIP5K1C, PITRM1, PITX1, PKM, PLA2G15, PLAC9, PLAGL1, PLAT, PLAU, PLAUR, PLCB1, PLCD3, PLCE1, PLEKHF1, PLEKHG4, PLIN3, PLK2, PLOD1, PLOD2, PLOD3, PLP2, PLPP3, PLPPR2, PLPPR4, PLSCR3,
PLSCR4, PLXNA3, PLXNB2, PMM1, PMP22, PNMA2, PODN, POFUT1, POGLUT3, POLR3GL, POPDC1, POPDC3, POSTN, PPFIBP1, PPHLN1, PPIC, PPM1M, PPP1R15A, PPP1R18, PPP1R3C, PPP3CC, PPP6R2, PRAF2, PRDM8, PRKAA1,
PRKCA, PRKD1, PRMT2, PRNP, PROS1, PRR14, PRR16, PRRX1, PRRX2, PRSS23, PRSS35, PRSS53, PSMC1, PSMD12, PSMD5, PTGER2, PTGIS, PTGS1, PTGS2, PTPRM, PTTG1IP, PTX3, PURA, PVR, PXDN,
PYGB, PYHIN1, QRFPR, QSOX1, RAB11FIP5, RAB22A, RAB31, RAB32, RAB40A, RAB40AL, RAB40B, RABAC1, RABGAP1, RABGEF1, RAI1, RALB, RAPH1, RARA, RARB, RASSF1, RBFOX2, RBMS1, RBMS2, RCAN1, RCN1,
RCN3, RECK, RECQL, RERG, RFNG, RFTN1, RFTN2, RGL1, RGMB, RGS10, RGS4, RGS5, RHBDF1, RHOB, RHOBTB3, RHOC, RHOG, RHOJ, RIC8A, RIN2, RIPOR1, RNASE4, RNASEL, RNF213, RNH1,
RO60, ROCK1, ROCK2, RPS6KA2, RPS6KA3, RPS6KA4, RRAS, RRBP1, RTL8A, RTL8B, RTL8C, RUNX1T1, RUNX2, RUSC2, S100A10, S100A11, S100A13, S100A16, S100A3, S100A4, S100A6, S1PR3, SAMD9L, SBDS, SBSPON,
SCARA3, SCARF2, SCCPDH, SCG2, SCRG1, SCRN1, SDC2, SDF4, SEC22B, SEC23A, SEC31A, SEC61A1, SELENOM, SEMA3C, SEMA5A, SERF2, SERINC1, SERINC3, SERPINA3, SERPINB2, SERPINB6, SERPINE1, SERPINE2, SERPINH1, SERTAD1,
SERTAD2, SERTAD4, SFRP4, SGCD, SGSH, SH2B3, SH2D4A, SH3BGRL3, SH3GLB1, SH3KBP1, SH3PXD2A, SH3RF1, SHC1, SHROOM4, SIAH2, SIDT2, SIL1, SIRPA, SIT1, SIX1, SLC10A3, SLC16A3, SLC1A4, SLC1A5, SLC20A1,
SLC22A4, SLC25A28, SLC25A43, SLC2A10, SLC30A7, SLC35B3, SLC35G2, SLC38A10, SLC38A2, SLC4A4, SLC6A9, SLC7A5, SLC9A1, SLFN11, SLFN13, SLIT2, SLIT3, SMAD3, SMAD6, SMAP2, SMARCA2, SMARCD3, SMPD1, SMPDL3A, SMYD2,
SNAI2, SNTB2, SOAT1, SORBS3, SP100, SPARC, SPATA20, SPATS2, SPHK1, SPOCD1, SPOCK1, SPOP, SPPL2A, SPRYD3, SPSB1, SPTAN1, SPTBN1, SPTLC1, SRGAP1, SRGN, SRPRA, SRPRB, SRPX, SRPX2, SRR,
SRXN1, SSPN, ST3GAL5, ST7, STAMBPL1, STARD5, STAT1, STAT2, STAT6, STC2, STING1, STK32B, STK38, STN1, STOM, STX11, STX12, STXBP6, SULF1, SULF2, SULT1A1, SULT1A2, SULT1A3, SULT1A4, SULT1E1,
SUMF2, SUN2, SURF4, SUSD6, SVEP1, SVIL, SYBU, SYDE1, SYNC, SYNJ1, SYNJ2, SYPL1, SYT15, SYT15B, SYTL2, SYTL4, TACC1, TAF13, TAGLN, TAGLN2, TANC1, TAOK1, TAPBP, TBC1D2, TBC1D2B,
TBC1D9, TBC1D9B, TBX15, TBX18, TCAF1, TCEA2, TCIRG1, TDP1, TENT5A, TEX2, TEX261, TFAP2A, TFPI, TFPI2, TGFB1I1, TGFB3, TGFBI, TGFBR2, TGFBR3, TGM2, THBD, THBS1, THBS2, THBS3, THRA,
THY1, TICAM1, TICAM2, TIMP1, TIMP2, TIMP3, TK1, TLN1, TM4SF1, TMBIM1, TMED9, TMEM109, TMEM117, TMEM119, TMEM17, TMEM175, TMEM214, TMEM43, TMEM47, TMEM50B, TMEM54, TMEM9B, TMSB10, TMX3, TMX4,
TNC, TNFAIP1, TNFAIP6, TNFRSF11B, TNFRSF12A, TNFRSF1A, TNFSF4, TNPO1, TNS1, TOR1AIP2, TOR1B, TP53INP2, TPBG, TPD52L2, TPI1, TPM1, TPM2, TPM4, TRAK1, TRAK2, TRAM2, TRIB3, TRIM13, TRPC6, TSC22D3,
TSHZ1, TSPAN5, TSPO, TTC14, TTC3, TTPAL, TUBB6, TUFT1, TWIST1, TXNIP, TXNRD1, TYW3, UAP1, UBASH3B, UBC, UBE2Z, UGCG, UGDH, UGGT1, UGGT2, UHMK1, ULBP1, ULBP2, ULBP3, VAMP3,
VAMP4, VASN, VCAM1, VCAN, VEGFA, VEGFC, VGLL3, VIM, VKORC1, VPS16, WARS1, WDR13, WDR26, WIPF1, WIPI1, WLS, WNT2, WNT2B, WNT5A, WNT5B, XPNPEP3, XTBD1, YAF2, YIF1A, YIPF5,
ZBTB4, ZCCHC24, ZDHHC1, ZEB2, ZFAND2A, ZFAND2B, ZFHX3, ZFHX4, ZFP36, ZHX3, ZIC4, ZMAT3, ZMYND11, ZNF148, ZNF25, ZNF394, ZNF469, ZNF503, ZNFX1, ZNHIT1, ZSWIM8, ZYX
